Organism: Homo sapiens
Source: Harmonizome dataset ENCODE Histone Modification Site Profiles
Set type: histone modification site profile
Association: gene-histone modification site profile associations by modification of histone near gene in cell line
Measurement: histone DNA-binding by ChIP-seq

Genes (2164):
A2M, A4GALT, AAAS, AACS, AADAT, AAGAB, AAK1, AAMP, AANAT, AAR2, AARS1, AARSD1, AASDH, AASDHPPT, AASS, AATF, ABAT, ABCA11P, ABCA17P, ABCA2, ABCA3, ABCA5, ABCA6, ABCA7, ABCA9,
ABCB10, ABCB6, ABCB7, ABCB8, ABCB9, ABCC10, ABCC2, ABCC4, ABCC5, ABCC9, ABCD1, ABCD2, ABCD3, ABCE1, ABCF2, ABCG1, ABCG2, ABCG4, ABHD11, ABHD13, ABHD14A, ABHD14A-ACY1, ABHD14B, ABHD17A, ABHD17B,
ABHD18, ABHD3, ABHD5, ABHD6, ABHD8, ABI2, ABI3, ABI3BP, ABL1, ABL2, ABLIM1, ABLIM2, ABLIM3, ABR, ABRACL, ABT1, ABTB1, ABTB2, ACAA1, ACAA2, ACACA, ACAD10, ACAD11, ACAD8, ACAD9,
ACADM, ACADS, ACADSB, ACADVL, ACAP2, ACAP3, ACAT1, ACAT2, ACBD4, ACBD5, ACBD6, ACCS, ACD, ACE, ACER2, ACER3, ACIN1, ACLY, ACMSD, ACO1, ACO2, ACOT1, ACOT11, ACOT13, ACOT2,
ACOT7, ACOT8, ACOT9, ACOX2, ACOX3, ACP1, ACP2, ACP3, ACP5, ACP6, ACSF2, ACSF3, ACSL1, ACSL4, ACSL5, ACSM3, ACSS2, ACSS3, ACTA2, ACTB, ACTBL2, ACTC1, ACTG1, ACTG2, ACTL10,
ACTL6A, ACTMAP, ACTN1, ACTN2, ACTR10, ACTR1A, ACTR1B, ACTR2, ACTR3, ACTR3B, ACTR5, ACTR6, ACTR8, ACVR1, ACVR1C, ACVR2A, ACVR2B, ACVRL1, ACY1, ACYP1, ADA, ADAM10, ADAM11, ADAM15, ADAM17,
ADAM19, ADAM22, ADAM8, ADAMTS1, ADAMTS10, ADAMTS12, ADAMTS14, ADAMTS2, ADAMTS3, ADAMTS4, ADAMTS7, ADAMTS8, ADAMTS9, ADAMTS9-AS2, ADAMTSL3, ADAMTSL5, ADAP1, ADAP2, ADAR, ADARB1, ADAT1, ADAT2, ADAT3, ADCK5, ADCY3,
ADCY4, ADCY6, ADCY8, ADCY9, ADD1, ADGRA2, ADGRB2, ADGRD1, ADGRE5, ADGRF2P, ADGRF3, ADGRL4, ADGRV1, ADH1B, ADH1C, ADHFE1, ADI1, ADIPOR1, ADIPOR2, ADIRF, ADISSP, ADK, ADM, ADM5, ADNP,
ADO, ADORA1, ADORA3, ADPGK, ADPRH, ADPRM, ADPRS, ADRA1D, ADRA2A, ADRM1, ADSL, ADSS1, ADSS2, AEBP1, AEN, AFAP1, AFAP1L1, AFF1, AFF2, AFF4, AFG3L1P, AFG3L2, AFMID, AFTPH, AGA,
AGAP1, AGAP11, AGAP3, AGBL2, AGER, AGFG1, AGFG2, AGGF1, AGK, AGL, AGO2, AGO3, AGO4, AGPAT1, AGPAT2, AGPAT3, AGPAT4, AGPAT4-IT1, AGPAT5, AGPS, AGRN, AGRP, AGT, AGTPBP1, AGTR1,
AGTRAP, AGXT2, AHCTF1, AHCY, AHCYL1, AHCYL2, AHDC1, AHI1, AHNAK, AHNAK2, AHR, AHSA1, AHSA2P, AIF1L, AIFM1, AIFM2, AIG1, AIMP1, AIMP2, AIP, AIRIM, AJM1, AJUBA, AK2, AK3,
AK4, AK5, AK7, AK8, AK9, AKAP1, AKAP10, AKAP11, AKAP12, AKAP13, AKAP17A, AKAP5, AKAP7, AKAP8, AKAP8L, AKAP9, AKIP1, AKIRIN1, AKNA, AKNAD1, AKR1A1, AKR1B1, AKR1B10, AKR1C2, AKR1C3,
AKR1E2, AKR7A2, AKR7A3, AKT1, AKT1S1, AKT2, AKT3, AKTIP, ALAD, ALAS1, ALDH16A1, ALDH18A1, ALDH1A1, ALDH1B1, ALDH1L2, ALDH2, ALDH3A2, ALDH4A1, ALDH6A1, ALDH7A1, ALDH9A1, ALDOA, ALDOC, ALG1, ALG10,
ALG11, ALG12, ALG13, ALG14, ALG2, ALG3, ALG5, ALG8, ALG9, ALK, ALKBH1, ALKBH2, ALKBH3, ALKBH4, ALKBH5, ALKBH6, ALKBH7, ALKBH8, ALLC, ALMS1, ALOX12, ALOX5AP, ALOXE3, ALPK1, ALPK2,
ALPK3, ALPL, ALS2, ALS2CL, ALYREF, AMACR, AMBRA1, AMD1, AMDHD1, AMER1, AMIGO1, AMIGO2, AMIGO3, AMMECR1L, AMN1, AMOT, AMOTL1, AMOTL2, AMPD2, AMPD3, AMPH, AMT, AMZ2, AMZ2P1, ANAPC1,
ANAPC10, ANAPC11, ANAPC15, ANAPC2, ANAPC4, ANAPC5, ANAPC7, ANG, ANGEL1, ANGEL2, ANGPTL1, ANGPTL4, ANGPTL5, ANKAR, ANKDD1A, ANKEF1, ANKFY1, ANKH, ANKHD1, ANKHD1-EIF4EBP3, ANKIB1, ANKLE1, ANKLE2, ANKMY1, ANKMY2,
ANKRA2, ANKRD1, ANKRD10, ANKRD11, ANKRD12, ANKRD13A, ANKRD13B, ANKRD13D, ANKRD16, ANKRD17, ANKRD18B, ANKRD18DP, ANKRD2, ANKRD24, ANKRD26, ANKRD27, ANKRD28, ANKRD29, ANKRD30BL, ANKRD31, ANKRD33, ANKRD33B, ANKRD35, ANKRD37, ANKRD39,
ANKRD40, ANKRD42, ANKRD44, ANKRD45, ANKRD46, ANKRD49, ANKRD50, ANKRD52, ANKRD53, ANKRD54, ANKRD6, ANKRD63, ANKRD65, ANKRD9, ANKS1A, ANKS1B, ANKS3, ANKS6, ANKZF1, ANO10, ANO3, ANO8, ANP32A, ANP32B, ANP32E,
ANPEP, ANTXR1, ANTXR2, ANXA11, ANXA2R, ANXA3, ANXA4, ANXA5, ANXA6, ANXA7, ANXA9, AOC2, AOC3, AOPEP, AOX1, AP1AR, AP1B1, AP1G1, AP1M1, AP1S1, AP1S2, AP1S3, AP2A1, AP2A2, AP2B1,
AP2S1, AP3B1, AP3B2, AP3D1, AP3M1, AP3M2, AP3S1, AP3S2, AP4B1, AP4E1, AP4M1, AP4S1, AP5M1, AP5S1, AP5Z1, APBA1, APBA3, APBB1, APBB2, APBB3, APC, APCDD1, APEH, APEX1, APEX2,
APH1A, API5, APLF, APLN, APLP1, APLP2, APMAP, APOA2, APOA5, APOBEC3B, APOBEC3C, APOBEC3D, APOBEC3F, APOBEC3H, APOC1, APOC1P1, APOE, APOF, APOL1, APOL2, APOL6, APOLD1, APOM, APOO, APPL1,
APRT, APTX, AQP1, AQP11, AQP3, AQR, AR, ARAF, ARAP1, ARAP3, ARC, ARCN1, AREL1, ARF1, ARF3, ARF5, ARF6, ARFGAP1, ARFGAP2, ARFGAP3, ARFGEF1, ARFGEF2, ARFGEF3, ARFIP1, ARFIP2,
ARFRP1, ARG2, ARGLU1, ARHGAP1, ARHGAP12, ARHGAP18, ARHGAP22, ARHGAP23, ARHGAP24, ARHGAP26, ARHGAP29, ARHGAP33, ARHGAP35, ARHGAP4, ARHGDIA, ARHGEF1, ARHGEF10, ARHGEF10L, ARHGEF17, ARHGEF18, ARHGEF25, ARHGEF28, ARHGEF3, ARHGEF37, ARHGEF39,
ARHGEF40, ARHGEF6, ARHGEF7, ARID1A, ARID2, ARID3A, ARID3B, ARID3C, ARID4A, ARID4B, ARID5A, ARIH1, ARIH2, ARIH2OS, ARK2N, ARL1, ARL10, ARL11, ARL13B, ARL14, ARL14EP, ARL15, ARL16, ARL2, ARL2-SNX15,
ARL2BP, ARL3, ARL4C, ARL4D, ARL5A, ARL5B, ARL5C, ARL6, ARL6IP1, ARL6IP4, ARL6IP6, ARL8A, ARL9, ARMC1, ARMC10, ARMC2, ARMC5, ARMC6, ARMC7, ARMC8, ARMC9, ARMCX1, ARMCX2, ARMCX3, ARMCX4,
ARMCX5, ARMCX5-GPRASP2, ARMCX6, ARMH1, ARMH3, ARMH4, ARPC1B, ARPC3, ARPC4, ARPC4-TTLL3, ARPC5L, ARPIN, ARPIN-AP3S2, ARRB2, ARRDC1, ARRDC1-AS1, ARRDC3, ARRDC4, ARSA, ARSB, ARSI, ARSK, ART3, ART4, ARTN,
ARV1, ARVCF, AS3MT, ASAH1, ASAP1, ASAP2, ASAP3, ASB1, ASB13, ASB16, ASB16-AS1, ASB2, ASB6, ASB7, ASB8, ASCC1, ASCC2, ASCC3, ASCL3, ASF1A, ASF1B, ASGR1, ASH1L, ASH2L, ASIC1,
ASIC3, ASIP, ASL, ASPA, ASPH, ASPHD2, ASPN, ASPSCR1, ASRGL1, ASTE1, ASXL2, ASXL3, ATAD1, ATAD2B, ATAD3A, ATAD3B, ATAD5, ATE1, ATF2, ATF3, ATF4, ATF5, ATF6, ATF6B, ATF7,
ATG10, ATG101, ATG12, ATG13, ATG14, ATG16L2, ATG2A, ATG2B, ATG3, ATG4B, ATG4D, ATG5, ATG7, ATG9A, ATG9B, ATIC, ATL1, ATL2, ATL3, ATM, ATMIN, ATN1, ATOH7, ATOX1, ATP10A,
ATP10D, ATP11A, ATP11C, ATP13A1, ATP13A2, ATP1A1, ATP1A1-AS1, ATP2A1, ATP2A2, ATP2B4, ATP5F1A, ATP5F1B, ATP5F1C, ATP5F1E, ATP5IF1, ATP5MC1, ATP5MC2, ATP5MC3, ATP5ME, ATP5MF, ATP5MF-PTCD1, ATP5MG, ATP5MGL, ATP5MJ, ATP5PB,
ATP5PD, ATP5PF, ATP5PO, ATP6AP1, ATP6AP2, ATP6V0A1, ATP6V0A2, ATP6V0B, ATP6V0C, ATP6V0CP3, ATP6V0D1, ATP6V0E1, ATP6V0E2, ATP6V1B2, ATP6V1C1, ATP6V1C2, ATP6V1D, ATP6V1E1, ATP6V1E2, ATP6V1F, ATP6V1G1, ATP6V1G2, ATP6V1H, ATP7B, ATP8A1,
ATP8B2, ATP8B3, ATP9B, ATPAF1, ATPAF2, ATR, ATRAID, ATRIP, ATRN, ATRX, ATXN10, ATXN1L, ATXN2, ATXN2L, ATXN3, ATXN7, ATXN7L1, ATXN7L2, ATXN7L3, ATXN7L3B, AUH, AUNIP, AUP1, AURKAIP1, AURKB,
AUTS2, AVEN, AVIL, AVL9, AVPI1, AVPR2, AXDND1, AXIN2, AXL, AZIN1, AZIN2, B3GALT4, B3GALT6, B3GAT2, B3GAT3, B3GLCT, B3GNT1, B3GNT4, B3GNT8, B3GNT9, B4GALNT1, B4GALNT4, B4GALT1, B4GALT2, B4GALT3,
B4GALT4, B4GALT5, B4GALT6, B4GALT7, B9D1, B9D2, BAALC, BAALC-AS2, BABAM1, BABAM2, BACE1, BACH1, BAD, BAG1, BAG5, BAHCC1, BAHD1, BAIAP2, BAIAP2L1, BAIAP3, BAK1, BAMBI, BANF1, BANK1, BANP,
BAP1, BARHL1, BARX2, BATF, BATF2, BATF3, BAX, BAZ1A, BAZ2A, BAZ2B, BBC3, BBLN, BBOF1, BBS1, BBS10, BBS12, BBS2, BBS4, BBS5, BBS7, BBS9, BCAM, BCAP31, BCAS2, BCAS3,
BCAS4, BCAT1, BCAT2, BCCIP, BCDIN3D, BCKDHA, BCKDHB, BCKDK, BCL10, BCL11A, BCL2, BCL2A1, BCL2L1, BCL2L10, BCL2L11, BCL2L12, BCL2L13, BCL2L2, BCL2L2-PABPN1, BCL3, BCL7A, BCL7B, BCL7C, BCL9, BCLAF1,
BCO2, BCOR, BCR, BCRP2, BCS1L, BDH2, BDKRB2, BDNF, BDNF-AS, BDP1, BECN1, BEND3, BEND7, BEST1, BET1, BET1L, BEX2, BEX5, BFAR, BFSP1, BGLAP, BGN, BHLHE40, BHLHE41, BHMT2,
BICC1, BICD1, BICD2, BICDL1, BICDL3P, BID, BIK, BIN1, BIRC3, BIRC5, BIVM, BIVM-ERCC5, BLCAP, BLK, BLM, BLMH, BLOC1S2, BLOC1S3, BLOC1S4, BLOC1S5, BLOC1S5-TXNDC5, BLOC1S6, BLVRA, BLVRB, BLZF1,
BMAL1, BMAL2, BMERB1, BMF, BMI1, BMP1, BMP2K, BMP3, BMP4, BMP6, BMPER, BMPR1A, BMPR1B, BMPR2, BMS1, BMS1P4, BNC1, BNC2, BNIP2, BNIP3L, BOC, BOD1L1, BOLA1, BOLA3, BOLA3-DT,
BOP1, BORA, BORCS6, BPGM, BPHL, BRAF, BRAP, BRAT1, BRCA1, BRCA2, BRCC3, BRD1, BRD3, BRD7, BRD8, BRD9, BRF1, BRF2, BRI3, BRI3BP, BRICD5, BRINP2, BRIP1, BRK1, BRME1,
BRMS1, BRMS1L, BRPF1, BRPF3, BRSK2, BRWD1, BRWD1-AS1, BRWD3, BSCL2, BSDC1, BSG, BSN, BSN-DT, BSND, BST1, BTAF1, BTBD10, BTBD19, BTBD6, BTBD7, BTBD8, BTBD9, BTC, BTD, BTF3,
BTG1, BTG2, BTG4, BTN1A1, BTN2A1, BTN2A2, BTN2A3P, BTN3A1, BTN3A2, BTN3A3, BTRC, BUB1, BUB1B, BUD13, BUD31, BYSL, BZW2, C10orf67, C10orf88, C10orf95, C11orf16, C11orf24, C11ORF48, C11orf52, C11orf65,
C11orf68, C11orf71, C11orf96, C12orf43, C12orf57, C12orf60, C12orf71, C14orf132, C14orf93, C15orf40, C15orf61, C16orf46, C16orf86, C16orf89, C16orf95, C17orf100, C17orf58, C17orf75, C18ORF21, C18orf32, C18orf54, C18orf63, C19orf12, C19orf44, C19orf47,
C19orf48P, C19orf53, C19orf73, C1D, C1GALT1, C1GALT1C1, C1orf115, C1orf122, C1orf198, C1orf21, C1orf216, C1orf35, C1orf50, C1orf52, C1orf53, C1orf54, C1orf56, C1orf74, C1orf94, C1QBP, C1QL1, C1QTNF2, C1QTNF6, C1QTNF7, C1R,
C1RL, C1RL-AS1, C1S, C20orf141, C20orf144, C20orf96, C21orf58, C21orf91, C21orf91-OT1, C22orf15, C22orf23, C22orf39, C2CD2, C2CD2L, C2CD3, C2CD4A, C2CD5, C2orf15, C2orf68, C2orf69, C2orf76, C3AR1, C3orf18, C3orf36, C3orf49,
C3orf52, C3orf62, C3orf70, C3orf80, C4orf33, C4orf36, C4orf46, C4orf51, C5AR1, C5orf15, C5orf22, C5orf24, C5orf34, C5orf52, C5orf63, C6orf120, C6orf141, C6orf52, C6orf89, C7orf25, C7orf57, C8G, C8orf33, C8orf34, C8orf48,
C8orf58, C8orf82, C9orf163, C9orf43, C9orf50, C9orf72, C9orf78, C9orf85, CA11, CA12, CA13, CA14, CA5B, CA5BP1, CA7, CA9, CAAP1, CAB39, CABCOCO1, CABIN1, CABLES1, CABLES2, CABYR, CACFD1, CACHD1,
CACNA1C, CACNA1G, CACNA1H, CACNA2D1, CACNB1, CACNB2, CACNB3, CACNB4, CACTIN, CACTIN-AS1, CACUL1, CACYBP, CAD, CADM4, CADPS2, CAGE1, CALB2, CALCOCO1, CALCOCO2, CALCRL, CALD1, CALHM3, CALM1, CALM3, CALML4,
CALR, CALR3, CALU, CALY, CAMK1, CAMK1D, CAMK1G, CAMK2G, CAMK2N1, CAMK2N2, CAMK4, CAMKK1, CAMKK2, CAMKMT, CAMLG, CAMSAP1, CAMSAP2, CAMTA1, CAMTA2, CAND2, CANX, CAP1, CAP2, CAPG, CAPN1,
CAPN10, CAPN15, CAPN5, CAPN7, CAPNS1, CAPNS2, CAPRIN2, CAPS2, CAPZA1, CAPZA2, CARD10, CARD16, CARD19, CARD6, CARD8, CARD9, CARF, CARHSP1, CARM1, CARS1, CASC15, CASC2, CASC3, CASD1, CASKIN2,
CASP12, CASP2, CASP3, CASP4, CASP6, CASP7, CASP8, CASP8AP2, CASP9, CAST, CAT, CATSPERD, CATSPERE, CATSPERG, CATSPERT, CAV1, CAV2, CAV3, CBFB, CBL, CBLB, CBLL1, CBLN3, CBR1, CBR3,
CBR4, CBS, CBX1, CBX3P2, CBX4, CBX6, CBX7, CBX8, CBY1, CBY3, CC2D1A, CC2D1B, CC2D2A, CC2D2B, CCAR2, CCDC102A, CCDC102B, CCDC106, CCDC107, CCDC110, CCDC112, CCDC12, CCDC121, CCDC122, CCDC124,
CCDC134, CCDC136, CCDC137, CCDC138, CCDC142, CCDC148, CCDC15, CCDC150, CCDC157, CCDC159, CCDC163, CCDC167, CCDC169, CCDC169-SOHLH2, CCDC17, CCDC170, CCDC171, CCDC175, CCDC177, CCDC18, CCDC180, CCDC184, CCDC186, CCDC24, CCDC25,
CCDC28A, CCDC28B, CCDC32, CCDC34, CCDC38, CCDC39, CCDC40, CCDC42, CCDC43, CCDC51, CCDC57, CCDC59, CCDC6, CCDC61, CCDC62, CCDC66, CCDC68, CCDC69, CCDC71, CCDC71L, CCDC78, CCDC80, CCDC82, CCDC83, CCDC85B,
CCDC86, CCDC88A, CCDC88B, CCDC89, CCDC93, CCDC97, CCDC9B, CCK, CCL13, CCL26, CCL7, CCM2, CCNA1, CCNB1, CCNB1IP1, CCNB2, CCNC, CCND2, CCNDBP1, CCNE2, CCNF, CCNG1, CCNG2, CCNH, CCNJ,
CCNJL, CCNK, CCNL2, CCNO, CCNP, CCNT1, CCNYL1, CCP110, CCR1, CCR10, CCRL2, CCSER2, CCT2, CCT4, CCT5, CCT6A, CCT6A2P, CCT6B, CCT7, CCT8, CD109, CD14, CD151, CD160, CD164,
CD164L2, CD200, CD24, CD248, CD274, CD2BP2, CD302, CD320, CD38, CD4, CD46, CD58, CD59, CD63, CD82, CD8A, CD9, CD99L2, CD99P1, CDA, CDADC1, CDAN1, CDC123, CDC14A, CDC14B,
CDC16, CDC20B, CDC25A, CDC25B, CDC25C, CDC26, CDC27, CDC34, CDC37, CDC37L1, CDC42BPA, CDC42BPB, CDC42BPG, CDC42EP1, CDC42EP2, CDC42EP3, CDC42EP4, CDC42EP5, CDC42SE1, CDC45, CDC5L, CDC6, CDC7, CDCA2, CDCA3,
CDCA4, CDCA5, CDCA7, CDCA7L, CDCA8, CDCP2, CDH15, CDH2, CDH24, CDH6, CDHR2, CDHR4, CDIN1, CDIPT, CDK10, CDK13, CDK15, CDK16, CDK19, CDK20, CDK2AP1, CDK4, CDK5R1, CDK5RAP1, CDK5RAP2,
CDK5RAP3, CDK7, CDK8, CDK9, CDKAL1, CDKL1, CDKL2, CDKL3, CDKL4, CDKL5, CDKN1A, CDKN2A, CDKN2A-AS1, CDKN2AIP, CDKN2B, CDKN2B-AS1, CDKN2C, CDKN2D, CDKN3, CDNF, CDO1, CDON, CDPF1, CDR2, CDR2L,
CDRT15P3, CDS1, CDS2, CDT1, CEBPB, CEBPD, CEBPE, CEBPZ, CELA1, CELF4, CELF6, CELSR1, CELSR2, CELSR3, CEMP1, CENATAC, CEND1, CENPA, CENPB, CENPBD1P, CENPC, CENPE, CENPF, CENPH, CENPI,
CENPK, CENPL, CENPM, CENPN, CENPO, CENPP, CENPQ, CENPS, CENPS-CORT, CENPT, CENPU, CENPV, CENPW, CEP104, CEP112, CEP120, CEP126, CEP128, CEP131, CEP135, CEP15, CEP152, CEP162, CEP164, CEP170B,
CEP19, CEP192, CEP250, CEP290, CEP295, CEP350, CEP41, CEP44, CEP57, CEP57L1, CEP68, CEP70, CEP72, CEP76, CEP78, CEP83, CEP85, CEP89, CERCAM, CERK, CERKL, CERS1, CERS5, CERS6, CERT1,
CES2, CETN2, CETN3, CETN4P, CETP, CFAP119, CFAP161, CFAP184, CFAP210, CFAP263, CFAP276, CFAP298, CFAP300, CFAP36, CFAP410, CFAP418, CFAP43, CFAP44, CFAP45, CFAP52, CFAP53, CFAP57, CFAP61, CFAP68, CFAP69,
CFAP70, CFAP73, CFAP77, CFAP95, CFAP97, CFD, CFDP1, CFH, CFI, CFL1, CFL1P1, CFL2, CFLAR, CFLAR-AS1, CGA, CGB7, CGN, CGNL1, CGRRF1, CH25H, CHAC1, CHAC2, CHADL, CHAF1A, CHAF1B,
CHCHD1, CHCHD2, CHCHD4, CHCHD5, CHCHD6, CHCHD7, CHCT1, CHD1, CHD1L, CHD4, CHD6, CHD8, CHD9, CHEK1, CHEK2, CHERP, CHFR, CHGB, CHI3L2, CHIC1, CHIC2, CHKA, CHKB, CHKB-CPT1B, CHLSN,
CHM, CHML, CHMP1A, CHMP1B, CHMP2A, CHMP2B, CHMP3, CHMP4A, CHMP4B, CHMP5, CHMP6, CHN1, CHP1, CHPF, CHPF2, CHPT1, CHRAC1, CHRD, CHRDL1, CHRNA5, CHRNB1, CHRNB3, CHRNE, CHST10, CHST11,
CHST12, CHST14, CHST3, CHST4, CHST7, CHSY3, CHTF18, CHTF8, CHTOP, CHUK, CHURC1, CHURC1-FNTB, CIAO1, CIAPIN1, CIART, CIB1, CIB2, CIB4, CIC, CIDEA, CIDEB, CIDECP1, CIITA, CILP, CILP2,
CIMAP2, CIMIP5, CIMIP6, CINP, CIPC, CIROZ, CIRSR, CISD1, CISD2, CISD3, CISH, CIT, CITED1, CITED2, CIZ1, CKAP2, CKAP2L, CKAP4, CKAP5, CKB, CKLF, CKLF-CMTM1, CKMT2, CKS1B, CKS2,
CLASP1, CLASP2, CLASRP, CLBA1, CLCC1, CLCF1, CLCN2, CLCN3, CLCN4, CLCN5, CLCN7, CLDN1, CLDN11, CLDN12, CLDN15, CLDN16, CLDN2, CLDN20, CLDN23, CLDN4, CLDN5, CLDN7, CLDND1, CLDND2, CLEC11A,
CLEC14A, CLEC16A, CLEC2D, CLEC3B, CLEC9A, CLGN, CLHC1, CLIC2, CLIC3, CLIC4, CLIC6, CLINT1, CLIP1, CLIP2, CLK1, CLK2, CLK4, CLMB, CLMN, CLMP, CLN5, CLN6, CLN8, CLNS1A, CLOCK,
CLP1, CLPB, CLPP, CLPTM1, CLPTM1L, CLPX, CLSPN, CLSTN1, CLSTN2, CLSTN3, CLTA, CLTB, CLTCL1, CLU, CLUH, CLYBL, CMAHP, CMAS, CMBL, CMC1, CMC2, CMC4, CMIP, CMPK1, CMPK2,
CMSS1, CMTM2, CMTM3, CMTM4, CMTM6, CMTM7, CMTR1, CMTR2, CMYA5, CNDP2, CNEP1R1, CNIH1, CNIH4, CNN1, CNN3, CNNM2, CNNM3, CNNM4, CNOT1, CNOT10, CNOT11, CNOT3, CNOT6L, CNOT8, CNP,
CNPPD1, CNPY2, CNPY3, CNPY4, CNRIP1, CNST, CNTD1, CNTF, CNTLN, CNTNAP1, CNTROB, COA1, COA3, COA4, COA5, COA6, COA7, COA8, COASY, COBLL1, COG1, COG2, COG3, COG4, COG5,
COG6, COG8, COIL, COL11A1, COL13A1, COL14A1, COL15A1, COL16A1, COL18A1, COL19A1, COL21A1, COL24A1, COL25A1, COL26A1, COL27A1, COL2A1, COL4A3, COL4A4, COL4A5, COL4A6, COL5A1, COL5A3, COL6A1, COL6A2, COL6A3,
COL8A2, COL9A3, COLEC10, COLEC11, COLEC12, COLGALT1, COLGALT2, COMMD1, COMMD10, COMMD2, COMMD3, COMMD3-BMI1, COMMD4, COMMD5, COMMD6, COMMD7, COMMD8, COMMD9, COMT, COMTD1, COPA, COPB1, COPB2, COPE, COPG1,
COPG2, COPRS, COPS3, COPS5, COPS6, COPS7A, COPS7B, COPS8, COPZ1, COPZ2, COQ10A, COQ10B, COQ2, COQ4, COQ5, COQ6, COQ7, COQ8A, COQ8B, COQ9, CORIN, CORO1A, CORO1B, CORO1C, CORO2A,
CORO6, CORO7, CORO7-PAM16, CORT, COTL1, COX10, COX11, COX14, COX15, COX16, COX17, COX18, COX19, COX20, COX4I1, COX5B, COX6A1, COX6B1, COX6C, COX7A2, COX7A2L, COX7C, COX8A, CPA2, CPA4,
CPA6, CPAP, CPB1, CPD, CPE, CPEB1, CPEB3, CPEB4, CPED1, CPLANE1, CPN2, CPNE1, CPNE2, CPNE3, CPNE5, CPNE7, CPNE8, CPPED1, CPQ, CPS1, CPSF1, CPSF2, CPSF3, CPSF4, CPSF6,
CPSF7, CPT1A, CPT1B, CPT1C, CPT2, CPTP, CPXM1, CPZ, CRACR2A, CRACR2B, CRADD, CRAMP1, CRAT, CRBN, CRCP, CREB3, CREB3L1, CREB3L4, CREB5, CREBL2, CREBRF, CREG2, CRELD1, CRELD2, CRH,
CRIP1, CRIP2, CRIP3, CRIPT, CRK, CRKL, CRLF3, CRLS1, CSTPP1, CYBC1, CYREN, CZIB, DEPP1, DGLUCY, DMAC2, DMAC2L, DNAAF19, DNAAF8, DNAAF9, DNAI7, DORIP1, DRC2, EMSY, EPCIP-AS1, EPOP,
ERG28, FAAP100, FAAP20, FAAP24, FERRY3, FIRRM, FLACC1, FMC1, FSAF1, FYB2, GATD3, GET3, GOLM2, GON7, GPAT3, GPRASP3, GRK2, GRK3, HAPSTR1, HDHD5-AS1, HIKESHI, HOATZ, HPF1, HROB, IFT38,
IHO1, IL40, ILRUN, INAVA, INTS11, INTS13, KCNJ5-AS1, KICS2, KNL1, KYAT1, LIAT1, LINC02693, LINC02694, LINC02817, LINC02872, LINC02875, LINC02908, LINC02909, LINC02913, LINC03040, LINC03042, LTAP1, LY6S-AS1, MAIP1, MAPDA,
MCUB, METTL26, MICOS13, MIX23, MOSMO, MRNIP, MTRFR, MYG1, NAXD, NAXE, NDUFAF8, NICOL1, NKAPD1, NOCT, NOPCHAP1, ODAD1, ODAD3, ODR4, PALM2AKAP2, PAXX, PCOTH, PEAK3, PEX39, PGGHG, PHAF1,
PIERCE1, PKD1L1-AS1, POLR1G, POPDC1, PRMT2IP, PRXL2C, QTGAL, RAB5IF, RBIS, REX1BD, RIMOC1, RIOX1, RLIG1, RMC1, RMP64, RNF32-DT, RPP38-DT, RTL10, RUSF1, S1PR3, SAMTOR, SELENOH, SGF29, SLF1, SLIRP-OT1,
SNHG28, SPACA9, SPACDR, SPATA31G1, SPINDOC, SPMIP3, SPMIP4, SPOUT1, SPRING1, STUM, SVBP, TCIM, TEDC1, TEDC2, TEKTIP1, TIMM29, TMEM250, TMEM266, TMEM267, TMEM268, TMEM273, TOP6BL, TRAPPC14, TRIR, TRMO,
TSLIG2, TWNK, UQCC6, UTP4, VMA22, VPS35L, VPS50, VXN, WDCP, XTBD1, YJU2B, YWHAH-AS1, ZFTA, ZNF22-AS1

Set: H3K4me1_fibroblast of lung_hg19_1
